Organism: Homo sapiens
Source: Enrichr library Enrichr Users Contributed Lists 2020
Set type: gene lists contributed by users
Resource: https://maayanlab.cloud/Enrichr

Genes (212):
ACSL3, ADAM8, ADCY5, ADGRV1, ADORA3, AGMO, AKAP6, ANKS1B, ANKS6, ANXA11, ARHGAP10, ARHGEF28, ARID4A, ARID5B, ARMC10, ARNT2, ARSA, ASAP1, ATAD2B, BAIAP2, BANP, BBS9, BCR, BTG1, C2,
CACNA1H, CACNA2D2, CAMK2A, CASZ1, CCDC57, CCDC85C, CD47, CD7, CDH6, CDK14, CDKL4, CEP170B, CHD7, CLEC16A, CLIP2, COL6A6, CPEB3, CPEB4, CPNE5, CROCC, CSNK1G2, CUL3, DAAM2, DAB1, DACT3,
DAPK1, DDX21, DENND1B, DHDDS, DISP3, DLGAP4, DNAH8, DR1, DYRK1A, DYSF, EIF2B3, EPOP, ERMARD, ESPN, ESRRA, EXTL2, FARP1, FBXL19, FBXO38, FGD4, FGFR2, FGGY, FKBP5, FNIP2, FRMD4A,
GABBR2, GALK1, GAN, GAREM1, GAS2, GBF1, GLIS3, GOLGA3, GOLPH3, GRIN2A, GTF2A1, HDAC9, HIVEP1, HMCN2, IFNGR2, IGHMBP2, IL4I1, INSIG2, IPPK, ITPR1, JMJD1C, KCND2, KCNJ6, KCNN2, KCNQ3,
KCTD3, KIF13A, KIF6, KIRREL3, KLHL2, KSR2, LANCL1, LGI1, LIG3, LIMCH1, LRRC4C, MACROD1, MAGI2, MAP2K5, MAP3K21, MAP4K5, MAPK1, MED13, MIIP, MOGS, MPRIP, MRC2, MSRA, MTHFD1L, MVB12B,
MYDGF, MYO7A, MYRIP, MYT1L, NCAM1, NECTIN1, NFIA, NKD2, NLGN1, NRCAM, NRXN2, NSUN4, NTRK3, PADI6, PAPSS1, PCDH18, PCDH20, PFKM, PHLPP1, PITPNC1, PJA2, PLA2G6, PLP1, PLXNA2, PPP1R12C,
PRICKLE2, PRRC2A, PRRC2B, PSCA, PTK2, PTPDC1, PTPRE, R3HDM2, RAB11B, RAC1, RASAL2, RBFOX3, RIBC2, RNF13, RNF149, RPS6KB2, SCAP, SDC3, SELENOF, SELENOV, SEPSECS, SFTPB, SFXN5, SH3PXD2A, SHANK1,
SLC22A23, SLC6A7, SMOC1, SNX13, SPNS3, SRR, STOX2, SYNE1, SYT11, TAB1, TBC1D5, THRB, TLN1, TMCO4, TMEFF2, TMEM178B, TMEM18, TMEM81, TNKS, TSPAN2, TSPAN5, TTC3, TXLNB, TXNDC11, TXNIP,
UBE2O, USP25, USP54, VPS16, WBP1L, WDR24, WIPI1, WSCD2, XKR5, YAP1, ZHX1, ZSWIM4

Gene list: Baseline changes
